Gene set: SHP77 LUNG
Species: Homo sapiens
Database: Enrichr library Cancer Cell Line Encyclopedia
Set type: genes highly expressed in a cancer cell line relative to other lines
Resource: https://portals.broadinstitute.org/ccle/home

Genes (296):
FAM47C, ZMAT4, MAGEB1, PON1, DLL3, PLCB1, PRKG2, FAM167A, WFDC9, NCKAP5, LRRTM2, SSX1, LCMT1, RUNDC3A, TRPA1, PITPNM2, TSPAN11, ARMH4, HMGB3, CDH7, OR51E1, PRPH2, HSPB9, NEB, GP2,
SGSM1, PTPRN, LHFPL5, SYT13, LOC400655, CNTNAP5, WNK3, IP6K3, TAS1R1, GPC5, RPH3AL, PEPD, VGF, MDS2, TSR2, FAM120C, LRRC75A, LOC100507194, NWD2, KCNA2, SLC7A14, CABP4, LOC100507224, AARSD1, LOC151121,
MAGEA10, ARHGAP19-SLIT1, PCP4, SLITRK1, SMOC1, NOVA1, NEFM, TRAPPC9, FARS2, DTNA, MMP26, ZFP42, LRRC10B, LOC284933, TRPM6, SCGN, LOC441601, RUNX1T1, COL22A1, MAPK8IP2, ARL6, EXOC3L1, BMP5, MAGEC1, MIAT,
HMGB3P1, SYNPO2L, NDST4, GNL3L, LOC253044, SNAP25, ATP1A3, LOC100506251, LOC100128840, HSD17B10, MDGA2, CA14, ASIC2, MLIP, TFAP2D, FGF14, ZBTB7C, GABRR1, CA6, IGSF21, DGKB, CACNA1D, GRP, MICAL2, SCG3,
COLCA1, KCNJ6, ST8SIA3, TRO, NOL10, RNFT2, RIBC1, CBLN2, SKAP1, CHRM5, NYAP2, ERICH5, LOC100506851, HOXD9, PSME4, ECEL1, ERC2, PCDH20, KCNE4, BHMT2, DAPL1, KHDRBS2, ADCYAP1, NKX2-1, KLHL41,
SERTM1, CALCB, MCF2L-AS1, CDK5R2, EXTL3, NPFFR2, LOC283481, CA5A, TSPYL2, HMHB1, PGAM2, HUWE1, COPS3, PHYHD1, TMIGD2, FLJ41484, CKM, UBE2QL1, AK9, PLEKHH2, KCNK10, MIR497HG, KCND2, DDC, ODAD3,
LOC100292680, NAA11, RASD1, DYNLT2, SV2B, LOC100506827, TENM1, ZSWIM7, MTMR7, CHGA, FLNB-AS1, OR51E2, MAGEA8, TMEM255B, ERC2-IT1, APOBEC2, PRL, CLDN10, SAMD3, CABP7, ETNPPL, NLRP5, DIP2C-AS1, ZNF26, LINC00473,
MTUS2, CACNA2D1, GABBR2, CHRNA9, MTTP, AP3B2, ADARB2, LOC100506974, SMAD9, TLL2, KRABD1-AS1, ZNF503-AS1, SOX11, KCNB2, ANGPT2, VCF2, TPH2, RET, CIROZ, AGXT, MAGEA11, NKX2-2, LINC00327, TEX14, PCSK2,
CLDN5, NAXE, TRIM36, CPLX2, RIT2, TMEM145, CALY, GABRG2, SEMA6D, OR10C1, SYT4, LOC284751, C2CD4A, PTPRT, MED9, PPP4R3C, CHGB, LOC285878, LOC100268168, NPPA, FITM1, APBA1, BAALC, FGL1, BANP,
CRYBA2, FOXR2, GPRIN3, CALCA, LOC100130700, NPY1R, MARCHF11, SRL, NPM2, ST18, LOC100294362, RAB3C, GRIK1, LOC643201, RALYL, CPA5, WDR25, MAGEB2, KCNK3, LOC284648, SPATA17, GPR173, SRPK3, KIF1A, FBLN7,
CYLC2, CHN2, NTS, TNRC6C, ALPK3, CHST8, SLC7A2, AGT, BSND, INSM1, ASCL1, ASB15, PCDHB8, GNG3, PCBP3, POU6F2, LOC145837, SPTB, CGA, IPO8, PPDPFL, CFAP95, ALG9, PHF8, NALF1,
FAM32A, DOK6, HYDIN, BAALC-AS2, PDK4, PCSK1, PWAR5, MEGF11, RAP2A, TRPV3, NKAIN2, LOC642924, CSNK1A1P1, UGT3A1, GNG4, TBX18, SPATA22, PCDHB11, SNCAIP, PPARGC1A, PEX5L
